Disease: choroidal sclerosis
Species: Rattus norvegicus
Database: Rat Genome Database disease ontology annotations
Identifier: DOID:980
Synonyms: CACD; CACD1; central areolar choroidal dystrophy; central areolar choroidal dystrophy 1; central areolar choroidal sclerosis; choroidal degenerations
Parent terms: is a choroid disease; is a eye degenerative disease
Child terms with annotated genes: hereditary choroidal atrophy (1)
Evidence codes: ISO sequence orthology

Genes annotated directly (2):
- Prph2 (peripherin 2): ISO PMID:16832026; ISO from ClinVar PMID:25741868; ISO PMID:8644804
- Gucy2e (guanylate cyclase 2E): ISO from CTD; ISO from OMIM; ISO from ClinVar PMID:10766140
